Organism: Homo sapiens
Source: miEAA, miRWalk GO mature

microRNAs (55):
hsa-let-7b-5p, hsa-miR-375-3p, hsa-miR-155-5p, hsa-miR-425-5p, hsa-miR-99b-5p, hsa-miR-615-3p, hsa-miR-99b-3p, hsa-miR-15a-5p, hsa-miR-877-5p, hsa-miR-874-3p, hsa-miR-212-3p, hsa-miR-18a-5p, hsa-miR-30b-5p, hsa-miR-424-5p, hsa-miR-100-5p, hsa-miR-744-5p, hsa-miR-122-5p, hsa-miR-215-5p, hsa-miR-331-3p, hsa-miR-3065-3p, hsa-miR-19b-3p, hsa-miR-15b-5p, hsa-miR-192-5p, hsa-miR-3144-3p, hsa-miR-142-3p,
hsa-miR-503-5p, hsa-miR-1307-3p, hsa-miR-148b-3p, hsa-miR-16-5p, hsa-miR-181a-5p, hsa-miR-124-3p, hsa-miR-186-5p, hsa-miR-421, hsa-miR-339-5p, hsa-miR-26b-5p, hsa-miR-374a-5p, hsa-miR-24-3p, hsa-miR-101-3p, hsa-miR-92a-1-5p, hsa-miR-193b-3p, hsa-miR-30a-5p, hsa-miR-423-5p, hsa-miR-107, hsa-miR-96-5p, hsa-miR-101-5p, hsa-miR-335-5p, hsa-miR-484, hsa-miR-128-3p, hsa-miR-25-3p, hsa-miR-324-5p,
hsa-miR-21-5p, hsa-miR-1229-3p, hsa-miR-769-5p, hsa-miR-92a-3p, hsa-miR-146a-5p

microRNA set: GO0031572 g2 m transition dna damage checkpoint
